# YY1

Organism: Homo sapiens
Source: miEAA, TransmiR Transcription factors precursor

microRNAs (786):
hsa-let-7a-1 hsa-let-7a-2 hsa-let-7a-3 hsa-let-7b hsa-let-7c hsa-let-7g hsa-let-7i hsa-mir-101-1 hsa-mir-10392 hsa-mir-10393 hsa-mir-10394 hsa-mir-10396a hsa-mir-10397 hsa-mir-10398 hsa-mir-10399 hsa-mir-103a-1 hsa-mir-103a-2 hsa-mir-10400 hsa-mir-106b hsa-mir-107 hsa-mir-10a hsa-mir-10b hsa-mir-11181 hsa-mir-11399 hsa-mir-1180
hsa-mir-1181 hsa-mir-1183 hsa-mir-1184-1 hsa-mir-1200 hsa-mir-1205 hsa-mir-1207 hsa-mir-12114 hsa-mir-12119 hsa-mir-12120 hsa-mir-12121 hsa-mir-12122 hsa-mir-12127 hsa-mir-12130 hsa-mir-12135 hsa-mir-12136 hsa-mir-1224 hsa-mir-1226 hsa-mir-1227 hsa-mir-1229 hsa-mir-1233-2 hsa-mir-1234 hsa-mir-1236 hsa-mir-1237 hsa-mir-1238 hsa-mir-124-3
hsa-mir-1244-1 hsa-mir-1248 hsa-mir-1250 hsa-mir-1252 hsa-mir-1255b-2 hsa-mir-1256 hsa-mir-125b-2 hsa-mir-1266 hsa-mir-1267 hsa-mir-1268b hsa-mir-1270 hsa-mir-1271 hsa-mir-1273c hsa-mir-1273h hsa-mir-1276 hsa-mir-1277 hsa-mir-1278 hsa-mir-128-1 hsa-mir-1281 hsa-mir-1284 hsa-mir-1285-1 hsa-mir-1286 hsa-mir-1287 hsa-mir-1288 hsa-mir-1289-1
hsa-mir-1290 hsa-mir-1291 hsa-mir-1292 hsa-mir-1293 hsa-mir-1296 hsa-mir-1301 hsa-mir-1302-10 hsa-mir-1302-11 hsa-mir-1302-2 hsa-mir-1302-3 hsa-mir-1302-5 hsa-mir-1302-9 hsa-mir-1304 hsa-mir-1306 hsa-mir-1307 hsa-mir-130a hsa-mir-130b hsa-mir-1322 hsa-mir-1343 hsa-mir-137 hsa-mir-141 hsa-mir-1469 hsa-mir-146a hsa-mir-146b hsa-mir-1470
hsa-mir-147b hsa-mir-148a hsa-mir-148b hsa-mir-153-1 hsa-mir-153-2 hsa-mir-1537 hsa-mir-1538 hsa-mir-1539 hsa-mir-155 hsa-mir-15a hsa-mir-15b hsa-mir-16-1 hsa-mir-16-2 hsa-mir-17 hsa-mir-181a-2 hsa-mir-181b-2 hsa-mir-181c hsa-mir-181d hsa-mir-1825 hsa-mir-1843 hsa-mir-186 hsa-mir-188 hsa-mir-18a hsa-mir-1908 hsa-mir-1909
hsa-mir-191 hsa-mir-1913 hsa-mir-1914 hsa-mir-1915 hsa-mir-192 hsa-mir-194-2 hsa-mir-196a-1 hsa-mir-1976 hsa-mir-199a-2 hsa-mir-19a hsa-mir-19b-1 hsa-mir-200a hsa-mir-200b hsa-mir-200c hsa-mir-2052 hsa-mir-20a hsa-mir-21 hsa-mir-2110 hsa-mir-2116 hsa-mir-214 hsa-mir-219a-1 hsa-mir-2277 hsa-mir-2278 hsa-mir-2355 hsa-mir-23a
hsa-mir-23b hsa-mir-24-1 hsa-mir-24-2 hsa-mir-2467 hsa-mir-25 hsa-mir-2682 hsa-mir-26a-1 hsa-mir-26a-2 hsa-mir-26b hsa-mir-27a hsa-mir-27b hsa-mir-2861 hsa-mir-29a hsa-mir-29b-2 hsa-mir-29c hsa-mir-301a hsa-mir-301b hsa-mir-3064 hsa-mir-3085 hsa-mir-30b hsa-mir-30c-1 hsa-mir-30d hsa-mir-30e hsa-mir-31 hsa-mir-3115
hsa-mir-3121 hsa-mir-3122 hsa-mir-3124 hsa-mir-3125 hsa-mir-3127 hsa-mir-3128 hsa-mir-3130-2 hsa-mir-3135a hsa-mir-3136 hsa-mir-3137 hsa-mir-3139 hsa-mir-3140 hsa-mir-3142 hsa-mir-3143 hsa-mir-3146 hsa-mir-3150a hsa-mir-3153 hsa-mir-3157 hsa-mir-3158-1 hsa-mir-3158-2 hsa-mir-3159 hsa-mir-3160-1 hsa-mir-3162 hsa-mir-3164 hsa-mir-3165
hsa-mir-3171 hsa-mir-3173 hsa-mir-3174 hsa-mir-3175 hsa-mir-3177 hsa-mir-3180-2 hsa-mir-3181 hsa-mir-3184 hsa-mir-3189 hsa-mir-3190 hsa-mir-3191 hsa-mir-3192 hsa-mir-3194 hsa-mir-3198-2 hsa-mir-32 hsa-mir-3200 hsa-mir-3202-1 hsa-mir-320a hsa-mir-320b-2 hsa-mir-330 hsa-mir-335 hsa-mir-338 hsa-mir-33a hsa-mir-33b hsa-mir-342
hsa-mir-3529 hsa-mir-3605 hsa-mir-361 hsa-mir-3610 hsa-mir-3611 hsa-mir-3613 hsa-mir-3614 hsa-mir-3615 hsa-mir-3618 hsa-mir-3619 hsa-mir-362 hsa-mir-3620 hsa-mir-3648-2 hsa-mir-3649 hsa-mir-3651 hsa-mir-3652 hsa-mir-3654 hsa-mir-3655 hsa-mir-3657 hsa-mir-3661 hsa-mir-3662 hsa-mir-3663 hsa-mir-3665 hsa-mir-3667 hsa-mir-3671
hsa-mir-3675 hsa-mir-3677 hsa-mir-3679 hsa-mir-3680-2 hsa-mir-3684 hsa-mir-3686 hsa-mir-3688-2 hsa-mir-3691 hsa-mir-372 hsa-mir-374a hsa-mir-378a hsa-mir-378e hsa-mir-378j hsa-mir-3908 hsa-mir-3912 hsa-mir-3913-1 hsa-mir-3917 hsa-mir-3925 hsa-mir-3926-1 hsa-mir-3928 hsa-mir-3937 hsa-mir-3938 hsa-mir-3939 hsa-mir-3940 hsa-mir-3941
hsa-mir-3942 hsa-mir-3943 hsa-mir-3944 hsa-mir-3960 hsa-mir-3972 hsa-mir-3978 hsa-mir-422a hsa-mir-423 hsa-mir-424 hsa-mir-425 hsa-mir-4256 hsa-mir-4257 hsa-mir-4258 hsa-mir-4260 hsa-mir-4263 hsa-mir-4277 hsa-mir-4280 hsa-mir-4281 hsa-mir-4285 hsa-mir-4292 hsa-mir-4295 hsa-mir-4306 hsa-mir-4308 hsa-mir-4309 hsa-mir-4315-1
hsa-mir-4315-2 hsa-mir-4326 hsa-mir-4420 hsa-mir-4422 hsa-mir-4424 hsa-mir-4428 hsa-mir-4434 hsa-mir-4435-1 hsa-mir-4435-2 hsa-mir-4436b-1 hsa-mir-4438 hsa-mir-4440 hsa-mir-4441 hsa-mir-4442 hsa-mir-4444-1 hsa-mir-4444-2 hsa-mir-4448 hsa-mir-4449 hsa-mir-4453 hsa-mir-4462 hsa-mir-4467 hsa-mir-4472-2 hsa-mir-4476 hsa-mir-4479 hsa-mir-4485
hsa-mir-4496 hsa-mir-4498 hsa-mir-4499 hsa-mir-4500 hsa-mir-4503 hsa-mir-4504 hsa-mir-4506 hsa-mir-4507 hsa-mir-4508 hsa-mir-4511 hsa-mir-4512 hsa-mir-4514 hsa-mir-4515 hsa-mir-4517 hsa-mir-4518 hsa-mir-4519 hsa-mir-4520-1 hsa-mir-4520-2 hsa-mir-4521 hsa-mir-4522 hsa-mir-4523 hsa-mir-4525 hsa-mir-4537 hsa-mir-4538 hsa-mir-4539
hsa-mir-454 hsa-mir-4540 hsa-mir-455 hsa-mir-4632 hsa-mir-4633 hsa-mir-4638 hsa-mir-4639 hsa-mir-4640 hsa-mir-4641 hsa-mir-4642 hsa-mir-4644 hsa-mir-4645 hsa-mir-4646 hsa-mir-4647 hsa-mir-4651 hsa-mir-4655 hsa-mir-4657 hsa-mir-4658 hsa-mir-4659a hsa-mir-4660 hsa-mir-4663 hsa-mir-4666a hsa-mir-4667 hsa-mir-4668 hsa-mir-4672
hsa-mir-4673 hsa-mir-4674 hsa-mir-4676 hsa-mir-4677 hsa-mir-4683 hsa-mir-4685 hsa-mir-4687 hsa-mir-4688 hsa-mir-4690 hsa-mir-4691 hsa-mir-4695 hsa-mir-4700 hsa-mir-4706 hsa-mir-4707 hsa-mir-4709 hsa-mir-4710 hsa-mir-4712 hsa-mir-4713 hsa-mir-4714 hsa-mir-4716 hsa-mir-4720 hsa-mir-4721 hsa-mir-4723 hsa-mir-4724 hsa-mir-4726
hsa-mir-4727 hsa-mir-4728 hsa-mir-4730 hsa-mir-4733 hsa-mir-4734 hsa-mir-4738 hsa-mir-4741 hsa-mir-4742 hsa-mir-4743 hsa-mir-4744 hsa-mir-4745 hsa-mir-4748 hsa-mir-4749 hsa-mir-4750 hsa-mir-4751 hsa-mir-4753 hsa-mir-4754 hsa-mir-4755 hsa-mir-4757 hsa-mir-4758 hsa-mir-4760 hsa-mir-4761 hsa-mir-4762 hsa-mir-4763 hsa-mir-4764
hsa-mir-4765 hsa-mir-4766 hsa-mir-4767 hsa-mir-4769 hsa-mir-4771-2 hsa-mir-4773-1 hsa-mir-4773-2 hsa-mir-4774 hsa-mir-4775 hsa-mir-4777 hsa-mir-4779 hsa-mir-4781 hsa-mir-4782 hsa-mir-4784 hsa-mir-4786 hsa-mir-4793 hsa-mir-4795 hsa-mir-4796 hsa-mir-4797 hsa-mir-4799 hsa-mir-4800 hsa-mir-4802 hsa-mir-4803 hsa-mir-4804 hsa-mir-484
hsa-mir-491 hsa-mir-499a hsa-mir-5001 hsa-mir-5004 hsa-mir-5006 hsa-mir-5009 hsa-mir-500a hsa-mir-500b hsa-mir-501 hsa-mir-5010 hsa-mir-502 hsa-mir-503 hsa-mir-5047 hsa-mir-505 hsa-mir-5087 hsa-mir-5088 hsa-mir-5089 hsa-mir-5090 hsa-mir-5091 hsa-mir-5094 hsa-mir-5187 hsa-mir-5188 hsa-mir-5189 hsa-mir-5194 hsa-mir-5195
hsa-mir-532 hsa-mir-544b hsa-mir-545 hsa-mir-548a-3 hsa-mir-548aa-2 hsa-mir-548ac hsa-mir-548al hsa-mir-548ar hsa-mir-548at hsa-mir-548au hsa-mir-548aw hsa-mir-548ax hsa-mir-548b hsa-mir-548bb hsa-mir-548c hsa-mir-548d-1 hsa-mir-548d-2 hsa-mir-548e hsa-mir-548f-1 hsa-mir-548o-2 hsa-mir-548s hsa-mir-548t hsa-mir-548v hsa-mir-548x hsa-mir-548x-2
hsa-mir-548y hsa-mir-550a-1 hsa-mir-550a-2 hsa-mir-550a-3 hsa-mir-553 hsa-mir-555 hsa-mir-558 hsa-mir-5581 hsa-mir-5585 hsa-mir-5588 hsa-mir-559 hsa-mir-562 hsa-mir-564 hsa-mir-567 hsa-mir-568 hsa-mir-5687 hsa-mir-569 hsa-mir-5690 hsa-mir-5692c-2 hsa-mir-5696 hsa-mir-5697 hsa-mir-5698 hsa-mir-5703 hsa-mir-5704 hsa-mir-5707
hsa-mir-5708 hsa-mir-571 hsa-mir-576 hsa-mir-578 hsa-mir-5787 hsa-mir-579 hsa-mir-580 hsa-mir-581 hsa-mir-583 hsa-mir-584 hsa-mir-586 hsa-mir-589 hsa-mir-590 hsa-mir-591 hsa-mir-592 hsa-mir-593 hsa-mir-595 hsa-mir-597 hsa-mir-598 hsa-mir-601 hsa-mir-606 hsa-mir-607 hsa-mir-6070 hsa-mir-6076 hsa-mir-6077
hsa-mir-6079 hsa-mir-6081 hsa-mir-6084 hsa-mir-6090 hsa-mir-611 hsa-mir-612 hsa-mir-6125 hsa-mir-613 hsa-mir-6132 hsa-mir-6133 hsa-mir-614 hsa-mir-615 hsa-mir-616 hsa-mir-6165 hsa-mir-620 hsa-mir-621 hsa-mir-623 hsa-mir-624 hsa-mir-625 hsa-mir-626 hsa-mir-627 hsa-mir-628 hsa-mir-629 hsa-mir-630 hsa-mir-632
hsa-mir-636 hsa-mir-638 hsa-mir-640 hsa-mir-643 hsa-mir-644a hsa-mir-647 hsa-mir-648 hsa-mir-6499 hsa-mir-6501 hsa-mir-6502 hsa-mir-6504 hsa-mir-6505 hsa-mir-6506 hsa-mir-6508 hsa-mir-6509 hsa-mir-6512 hsa-mir-6513 hsa-mir-6514 hsa-mir-6515 hsa-mir-6516 hsa-mir-652 hsa-mir-6529 hsa-mir-657 hsa-mir-658 hsa-mir-659
hsa-mir-660 hsa-mir-661 hsa-mir-663a hsa-mir-664a hsa-mir-664b hsa-mir-671 hsa-mir-6719 hsa-mir-6721 hsa-mir-6726 hsa-mir-6727 hsa-mir-6728 hsa-mir-6730 hsa-mir-6732 hsa-mir-6735 hsa-mir-6736 hsa-mir-6737 hsa-mir-6739 hsa-mir-6740 hsa-mir-6741 hsa-mir-6742 hsa-mir-6743 hsa-mir-6747 hsa-mir-6748 hsa-mir-6749 hsa-mir-6750
hsa-mir-6752 hsa-mir-6753 hsa-mir-6755 hsa-mir-6756 hsa-mir-6757 hsa-mir-6758 hsa-mir-6759 hsa-mir-6760 hsa-mir-6762 hsa-mir-6766 hsa-mir-6767 hsa-mir-6769a hsa-mir-6772 hsa-mir-6775 hsa-mir-6776 hsa-mir-6777 hsa-mir-6781 hsa-mir-6782 hsa-mir-6784 hsa-mir-6785 hsa-mir-6786 hsa-mir-6787 hsa-mir-6789 hsa-mir-6790 hsa-mir-6791
hsa-mir-6793 hsa-mir-6794 hsa-mir-6795 hsa-mir-6796 hsa-mir-6797 hsa-mir-6798 hsa-mir-6800 hsa-mir-6801 hsa-mir-6802 hsa-mir-6803 hsa-mir-6804 hsa-mir-6805 hsa-mir-6806 hsa-mir-6807 hsa-mir-6809 hsa-mir-6810 hsa-mir-6812 hsa-mir-6815 hsa-mir-6816 hsa-mir-6818 hsa-mir-6819 hsa-mir-6821 hsa-mir-6822 hsa-mir-6825 hsa-mir-6826
hsa-mir-6828 hsa-mir-6829 hsa-mir-6830 hsa-mir-6831 hsa-mir-6832 hsa-mir-6833 hsa-mir-6834 hsa-mir-6835 hsa-mir-6836 hsa-mir-6837 hsa-mir-6838 hsa-mir-6839 hsa-mir-6840 hsa-mir-6844 hsa-mir-6845 hsa-mir-6846 hsa-mir-6847 hsa-mir-6848 hsa-mir-6849 hsa-mir-6850 hsa-mir-6852 hsa-mir-6853 hsa-mir-6854 hsa-mir-6855 hsa-mir-6856
hsa-mir-6857 hsa-mir-6859-1 hsa-mir-6859-3 hsa-mir-6861 hsa-mir-6862-1 hsa-mir-6862-2 hsa-mir-6864 hsa-mir-6865 hsa-mir-6866 hsa-mir-6867 hsa-mir-6868 hsa-mir-6869 hsa-mir-6871 hsa-mir-6872 hsa-mir-6873 hsa-mir-6874 hsa-mir-6875 hsa-mir-6876 hsa-mir-6877 hsa-mir-6878 hsa-mir-6881 hsa-mir-6882 hsa-mir-6883 hsa-mir-6884 hsa-mir-6885
hsa-mir-6886 hsa-mir-6889 hsa-mir-6890 hsa-mir-6891 hsa-mir-6892 hsa-mir-6893 hsa-mir-6894 hsa-mir-6895 hsa-mir-7-1 hsa-mir-7-3 hsa-mir-7106 hsa-mir-7107 hsa-mir-7108 hsa-mir-7109 hsa-mir-7110 hsa-mir-7111 hsa-mir-7112 hsa-mir-7113 hsa-mir-7114 hsa-mir-7150 hsa-mir-7161 hsa-mir-718 hsa-mir-744 hsa-mir-760 hsa-mir-761
hsa-mir-762 hsa-mir-765 hsa-mir-7705 hsa-mir-7845 hsa-mir-7847 hsa-mir-7851 hsa-mir-7854 hsa-mir-7856 hsa-mir-7974 hsa-mir-7976 hsa-mir-8055 hsa-mir-8063 hsa-mir-8072 hsa-mir-8075 hsa-mir-8077 hsa-mir-8089 hsa-mir-873 hsa-mir-876 hsa-mir-877 hsa-mir-9-1 hsa-mir-9-2 hsa-mir-9-3 hsa-mir-922 hsa-mir-92a-1 hsa-mir-92b
hsa-mir-93 hsa-mir-933 hsa-mir-937 hsa-mir-939 hsa-mir-940 hsa-mir-942 hsa-mir-943 hsa-mir-944 hsa-mir-9898 hsa-mir-9986 hsa-mir-99a
